Organism: Homo sapiens
Source: RegNetwork

Targets (1):
- BMPR1B (bone morphogenetic protein receptor type 1B)

Regulator: LZTR1 (leucine zipper like post translational regulator 1)
